Human gammaherpesvirus 8 ORF29 (gene: ORF29)
Homo sapiens, Enrichr library Virus-Host PPI P-HIPSTer 2020

Set type: human proteins that interact, or are predicted to interact, with a virus or viral protein
Resource: http://phipster.org/

Genes (16):
- STAT3 (signal transducer and activator of transcription 3)
- YWHAH (tyrosine 3-monooxygenase/tryptophan 5-monooxygenase activation protein eta)
- SRC (SRC proto-oncogene, non-receptor tyrosine kinase)
- YWHAZ (tyrosine 3-monooxygenase/tryptophan 5-monooxygenase activation protein zeta)
- ATM (ATM serine/threonine kinase)
- GRB2 (growth factor receptor bound protein 2)
- PCNA (proliferating cell nuclear antigen)
- YWHAQ (tyrosine 3-monooxygenase/tryptophan 5-monooxygenase activation protein theta)
- ARRB2 (arrestin beta 2)
- YWHAB (tyrosine 3-monooxygenase/tryptophan 5-monooxygenase activation protein beta)
- VCP (valosin containing protein)
- STAT1 (signal transducer and activator of transcription 1)
- BRCA1 (BRCA1 DNA repair associated)
- SFN (stratifin)
- PKM (pyruvate kinase M1/2)
- YWHAG (tyrosine 3-monooxygenase/tryptophan 5-monooxygenase activation protein gamma)
